Gene list: masp1
Organism: Homo sapiens
Source: Harmonizome dataset GeneRIF Biological Term Annotations
Set type: biological term
Association: gene-biological term associations from literature-supported statements describing functions of genes
Measurement: association by literature curation
mannan-binding lectin serine peptidase 1 (C4/C2 activating component of Ra-reactive factor). This gene encodes a serine protease that functions as a component of the lectin pathway of complement activation. The complement pathway plays an essential role in the innate and adaptive immune response. The encoded protein is synthesized as a zymogen and is activated when it complexes with the pathogen recognition molecules of lectin pathway, the mannose-binding lectin and the ficolins. This protein is not directly involved in complement activation but may play a role as an amplifier of complement activation by cleaving complement C2 or by activating another complement serine protease, MASP-2. The encoded protein is also able to cleave fibrinogen and factor XIII and may may be involved in coagulation. A splice variant of this gene which lacks the serine protease domain functions as an inhibitor of the complement pathway. Alternate splicing results in multiple transcript variants.[provided by RefSeq, Apr 2010] (NCBI Entrez Gene Database, 5648)

Genes (10):
- C4A (complement C4A (Chido/Rodgers blood group))
- C4B (complement C4B (Chido/Rodgers blood group))
- COLEC11 (collectin subfamily member 11)
- EPHB3 (EPH receptor B3)
- F2RL3 (F2R like thrombin or trypsin receptor 3)
- FCN2 (ficolin 2)
- MASP1 (MBL associated serine protease 1)
- MASP2 (MBL associated serine protease 2)
- MBL2 (mannose binding lectin 2)
- SST (somatostatin)
